# viral hepatitis

Organism: Mus musculus
Source: Alliance of Genome Resources disease annotations
Evidence codes: IEA electronic annotation

A hepatitis that involves viral infection causing inflammation of the liver.

Associated genes (16):
- Adipoq (adiponectin, C1Q and collagen domain containing): marker via orthology, IEA based on ADIPOQ (Hsa)
- Ca1 (carbonic anhydrase 1): implicated via orthology, IEA based on CA1 (Hsa)
- Ca2 (carbonic anhydrase 2): implicated via orthology, IEA based on CA2 (Hsa)
- Cd163 (CD163 antigen): marker via orthology, IEA based on CD163 (Hsa)
- Col1a1 (collagen, type I, alpha 1): marker via orthology, IEA based on COL1A1 (Hsa)
- Cyp2e1 (cytochrome P450, family 2, subfamily e, polypeptide 1): implicated via orthology, IEA based on CYP2E1 (Hsa)
- F2 (coagulation factor II): implicated via orthology, IEA based on F2 (Hsa)
- Gpc3 (glypican 3): marker via orthology, IEA based on GPC3 (Hsa)
- Ifng (interferon gamma): marker via orthology, IEA based on IFNG (Hsa)
- Il10 (interleukin 10): implicated via orthology, IEA based on IL10 (Hsa)
- Il2 (interleukin 2): implicated via orthology, IEA based on IL2 (Hsa)
- Il2rb (interleukin 2 receptor, beta chain): marker via orthology, IEA based on IL2RB (Hsa)
- Smad4 (SMAD family member 4): marker via orthology, IEA based on SMAD4 (Hsa)
- Stat4 (signal transducer and activator of transcription 4): marker via orthology, IEA based on STAT4 (Hsa)
- Tert (telomerase reverse transcriptase): marker via orthology, IEA based on TERT (Hsa)
- Xrcc1 (X-ray repair complementing 1): implicated via orthology, IEA based on XRCC1 (Hsa)

Further genes annotated to more specific terms (187):
Abcb11, Il1b, Ifna13, Ctla4, Il27, Cyp2d26, Cd1d1, Ppara, Apoe, Kir3dl1, Ifna11, Ang6, H2-Q1, Gstt1, H2-Eb1, H2-Eb2, Cpt1a, Ifna4, Gstm3, H2-K1, Ifna5, Map4k4, Klrc1, Mx2, Il21,
Ifngr1, Klrk1, Cd226, Eif2ak3, Gstm6, Aicda, Afp, Eftud2, Il33, Ldlr, Igf2, Mx1, Il10rb, Cyp2d34, Itih4, Ccr3, Ifna14, Ctnnb1, Ccnd1, Ugt1a6b, Il6, Ccl12, Cd68, Plau, Myc,
Tlr4, Tgfb1, Fas, Tlr9, Ido1, Pdcd1, Tap1, Sting1, Apoa1, H2-Q4, Ugt1a6a, Ifnar1, Mir107, Foxp3, Cyp27b1, Gstm2, Gpt2, Ang2, Ppp1r15a, Vdr, Cldn1, Cd209b, Prdm1, Myd88, Jak1,
Lepr, Ccnd2, Isg15, H2-Q8, H2-Q2, Ncr3-ps, Abca1, H2-Q6, Nfkbia, Cyp2d9, Stat2, Ifnl2, Tlr3, Ccr5, Prex2, Ifna7, Eif2ak2, Il4, Cd209a, Gpt, H2-Q10, Krt8, Tnfrsf1a, Cyp2d22, Cd1d2,
Il18, Ifnl3, H2-Q7, Slc6a4, Samhd1, Cyp2d40, Ca9, Keap1, Ang4, Ifna15, Ang, Il1rl1, Kir3dl2, Usp18, Fasl, Ccl2, Crp, Ptx3, Mir223, Nfkb1, Ncr1, Abcb1a, Il12a, Cd274, Ccl4,
Cxcl10, Ccl5, Adar, Cd209e, Trem1, H2-T23, Tnfaip3, Ggt1, Cyp2d12, Gstm1, Irf9, Abcb1b, H2-Ab1, Plaur, Itpa, Ifna9, Il12b, Ifna1, Prf1, Lgals3, Tnfsf13b, Ang3, Mthfr, Cd209d, Slc11a1,
Dock8, Stat3, Mir155, Cyp2d11, Ifna2, Cd209c, Grap2, Ace, Tnf, Mir181c, Mbl2, C2, Ugt1a1, H2-Aa, H2-L, Cyp2d10, Zfhx3, Ifnar2, Ifna16, Ifnab, Ang5, Aurka, Zc3h12a, Ifna12, Mpl,
Mir122, Irf5, Lep, Spp1, Krt18, Il13, Stat1, Cemip2, Mir146, Tlr2, H2-D1, Ifna6

Identifier: DOID:1884
Synonyms: viral hepatitis with hepatic coma
Parent terms: is a hepatitis; is a viral infectious disease
Child terms with annotated genes: Human Viral Hepatitis (198)
